Organism: Caenorhabditis elegans
Source: Gene Ontology annotations
Aspect: biological process
Evidence codes: IDA direct assay; IEA electronic annotation

Genes annotated directly (4):
- dlg-1 (Disks large homolog 1): involved in, IEA
- magi-1 (Guanylate kinase;Membrane-associated guanylate kinase, WW and PDZ domain-containing protein 2;PDZ domain-containing protein): involved in, IEA
- ntp-1 (Nucleoside-triphosphatase ntp-1): involved in, IDA PMID:15102851
- uda-1 (Nucleoside-diphosphatase uda-1): involved in, IDA PMID:15102851

Further genes annotated to more specific terms (3):
mig-23, guk-1, apy-1

GO term: GDP metabolic process
The chemical reactions and pathways involving GDP, guanosine 5'-diphosphate.
Identifier: GO:0046710
Synonyms: GDP metabolism
Parent terms: is a purine ribonucleotide metabolic process; is a purine ribonucleoside diphosphate metabolic process
Child terms with annotated genes: GDP biosynthetic process (1); GDP catabolic process (2)
